Gene set: GTEx SmallIntestine 20-29 vs 40-49
Species: Homo sapiens
Database: Enrichr library GTEx Aging Signatures 2021
Set type: genes differentially expressed between older and younger samples
Resource: https://gtexportal.org/

Up-regulated or higher (250):
AADACL2, ACADL, ADAM23, ADCYAP1, ADGRF1, ADIPOQ-AS1, AGBL5-AS1, AGXT, ALB, ANGPTL5, ANGPTL8, ANKRD1, ANO3, APCS, APOA5, APOH, AQP7P2, ARMC3, ASB5, BMPR1B, BNIP3P30, C10orf90, C8A, C8B, C8orf34,
C9, CACNA1S, CADM2, CALB2, CALML5, CASP14, CCT5P1, CD300LD-AS1, CDK5R2, CFAP47, CLDN8, CLVS2, CNGA3, CNN1, CNTN5, CRLF1, CRP, CTNNA1-AS1, CTXN3, CYP11B1, CYP4A22, CYP4B1, CYP4F60P, CYP4Z2P, DANT2,
DCD, DES, DLK1, DLX6, DMRT2, DNER, DPP10, DPP6, DUSP13B, ECRG4, EMX2, EYA4, F2, F9, FAM131C, FGA, FGG, FRMD6-AS2, FTH1P10, GABRA3, GABRB1, GABRG2, GAP43, GFRA3, GLYAT,
GPR12, GXYLT1P4, GXYLT1P6, HADHAP1, HBA1, HBA2, HBB, HBD, HBG1, HDAC1P2, HHATL-AS1, HMGB4, HNRNPA1P33, HRG, HS6ST3, HSPB3, HSPB6, HSPB7, IGFBP1, IL36G, INA, IRX6, ITGBL1, JPH2, KAT7P1,
KCNA1, KCNC2, KCNH5, KCNQ2, KIF1A, KLHL1, KLHL40, KLK5, KLKP1, KPLCE, KRT12, KRT14, KRT39, KRTAP4-1, LCE5A, LELP1, LEP, LHFPL4, LINC00319, LINC00504, LINC00632, LINC00682, LINC01289, LINC01291, LINC01606,
LINC01844, LINC02004, LINC02181, LINC02511, LMO3, LMX1B, LOC100509620, LOC101927661, LOC101928596, LOC101929460, LOC102546299, LOC102724428, LRAT, LRFN2, LRP1B, LRP2, LRRC3B, MAT1A, MB, MMADHC-DT, MRAP, MT1A, MTATP8P1, MTHFD2P1, MTND2P28,
MYBPC1, MYL1, NAA11, NEFL, NGB, NGF-AS1, NKX2-1, NKX2-5, NPPB, NPY, NRAP, NRSN1, NSG2, NTSR2, NWD2, OLFM3, OPRK1, OR52H1, PANTR1, PCDH10, PCSK1N, PENK, PHC2-AS1, PHOX2B, PIRT,
PLAC9P1, PLG, PMP2, PNLIPRP3, PPP1R3A, PTCHD4, PURPL, QRFPR, RD3, RGS9BP, RHAG, RMST, RNU1-123P, RNY1P16, RPEL1, RPL13AP2, RPL14P4, RPL21P120, RPL5P11, RPL7P12, RTBDN, SCGB2A2, SCGN, SEPTIN12, SERPINA12,
SH3GL3, SH3TC2-DT, SHISA6, SIX1, SLC18A3, SLC26A5-AS1, SLC6A15, SLCO1B3, SLITRK1, SLITRK3, SMCP, SMCR5, SMPX, SOX2, SPHKAP, SPMIP5, SPRR2E, SPRY4-AS1, ST8SIA3, SULT4A1, SYT14, SYT4, TAGLN3, TBC1D3L, TBX18-AS1,
TBX5, TCEAL2, TCEAL6, TENT5B, THNSL2, TMEFF2, TMEM130, TMEM132B, TMEM179, TMEM59L, TNNT1, TPTE, TUBA3C, TUBAP2, UBE2QL1, USH1G, VGF, VIP, VSTM2A, VSTM2B, WNT9B, XIRP2, ZDHHC22, ZIC1, ZPBP

Down-regulated or lower (250):
ADAMDEC1, ADGRE1, ADGRE3, ALPK2, ANKRD36BP2, APOC2, ARGLU1-DT, ARRDC5, ASF1B, ASPM, ATOSBP1, ATP6V0D2, AURKB, BBOX1-AS1, BCL2A1, BIRC5, BNIP3P11, BTNL2, BUB1, BUB1B, C12orf42, C1DP5, C1orf141, CARD17P, CCDC196,
CCL18, CCL19, CCL20, CCL22, CCL24, CCL25, CCR6, CCR7, CD163L1, CD180, CD1A, CD1C, CD22, CD5, CD5L, CD72, CD79A, CD79B, CDC20, CDC45, CETP, CFAP144P1, CHI3L2, CHIT1, CLEC17A,
CLEC4G, CLEC4M, CLEC4OP, CLLU1-AS1, CLSPN, CNR2, COL2A1, CR1, CR2, CRB2, CROCC2, CTSE, CXCL1, CXCL13, CXCL5, CXCL6, DAPP1, DLGAP5, DNASE1L3, DRGX, DTL, DYDC2, E2F2, E2F8, EDAR,
EXO1, FAM111B, FAM216B, FBXO43, FCAMR, FCER2, FCRL1, FCRL2, FCRL3, FCRL4, FCRL5, FCRLA, FDCSP, FFAR1, FGD5P1, FKTN-AS1, FOXP3, GABBR2, GH1, GIMD1, GJB4, GLP1R, GLYATL1B, GPR18, GPR31,
GPR84, H1-5, H2AC21, H2BC17, H3C12, HLA-DQA2, HLA-DQB2, HMGB1P44, HMMR, IGF2BP1, IGSF6, IL17A, IL17REL, IL21-AS1, IL21R, IL22RA2, IL24, IL4I1, IL6, KCNH4, KCNJ10, KEL, KIR2DL3, KIR3DL1, KIR3DL2,
KIR3DL3, KMO, KRT73-AS1, LAIR2, LAMP3, LCT-AS1, LINC00221, LINC00402, LINC00494, LINC00861, LINC01163, LINC01215, LINC01281, LINC01800, LINC01891, LINC02099, LINC02273, LINC02325, LINC02365, LINC02470, LINC02898, LINGO4, LOC100128310, LOC100419170, LOC100420096,
LOC100422399, LOC101927636, LOC102723996, LOC107986115, LOC107986453, LOC283194, LOC285766, LOC440895, LOC728488, LTA, LTB, LTF, MANEALP1, MCM10, MIR3142HG, MIR3681HG, MIR4432HG, MLC1, MMP1, MMP12, MMP13, MMP9, MS4A1, MYBL2, MZB1,
NCAPG, NCR2, NCR3, NETO1, NIBAN3, NKX6-3, NLRP2, NLRP4, NLRP7, NPHS1, NT5DC4, P2RY13, PARP11-AS1, PARP4P1, PAX5, PDE6G, PLA2G2D, PLA2G7, PRL, PSMA8, PTCRA, RN7SL19P, RN7SL337P, RNVU1-19, RPL11P1,
RPL21P49, RPL6P4, RPL9P33, RPS2P36, RPS3AP53, RRM2, RUMY4, SAILR, SELE, SELL, SERPINA9, SIGLEC15, SIRPG, SIRPG-AS1, SIT1, SLC12A5-AS1, SLC5A5, SLC6A14, SLCO4C1, SPIC, SSTR3, STRA6, TCL1A, TCL1B, TDO2,
TIFAB, TIGIT, TIMD4, TKTL2, TLR10, TMEM272, TNFRSF17, TNFSF11, TNIP3, TOP2A, TP53TG3D, TREML1, TREML2, TRPV5, TTC24, TTK, UBD, UHRF1, UICLM, VNN2, VRTN, XCR1, ZBED2, ZNF730, ZNF80
